# uts2

Organism: Homo sapiens
Source: Harmonizome dataset GeneRIF Biological Term Annotations
Set type: biological term
Association: gene-biological term associations from literature-supported statements describing functions of genes
Measurement: association by literature curation

urotensin 2. This gene encodes a mature peptide that is an active cyclic heptapeptide absolutely conserved from lamprey to human. The active peptide acts as a vasoconstrictor and is expressed only in brain tissue. Despite the gene family name similarity, this gene is not homologous to urocortin, a member of the sauvagine/corticotropin-releasing factor/urotensin I family. Most of the proprotein is cleaved to make the mature peptide. Transcript variants encoding different preproprotein isoforms have been described for this gene. [provided by RefSeq, Jul 2008] (NCBI Entrez Gene Database, 10911)

Genes (3):
CRP, PER3, UTS2
